# myo-inositol import across plasma membrane

Organism: Candida parapsilosis CDC317
Source: Gene Ontology annotations
Aspect: biological process
Evidence codes: IEA electronic annotation

The directed movement of myo-inositol from outside of a cell, across the plasma membrane and into the cytosol.

Genes annotated directly (1):
- ITR1 (myo-inositol transporter): acts upstream of or within, IEA

Identifier: GO:1904679
Synonyms: myo-inositol import into cell
Parent terms: is a polyol transmembrane transport; is a myo-inositol transport; is a import across plasma membrane
